Cardiomyocytes, Heart
Homo sapiens, singleCellBase

Subtypes: Myoz2-enriched cardiomyocytes; Atrial cardiomyocytes
Papers: A Spatiotemporal Organ-Wide Gene Expression and Cell Atlas of the Developing Human Heart | Transcriptional and Cellular Diversity of the Human Heart | The ACE2 expression in human heart indicates new potential mechanism of heart injury among patients infected with SARS-CoV-2 | Intrinsic Endocardial Defects Contribute to Hypoplastic Left Heart Syndrome
Tissue: Heart

Markers, PMID 31835037 (38):
ACTC1 ALDOA ANKRD1 BANCR CHCHD10 CKM COX5A COX6A2 CRYAB CSRP3 CYCS DES ENO3 FABP3 FITM1 HSPB1 HSPB3 HSPB7 MDH1 MLF1 MYL2 MYL3 MYL4 MYL7 MYL9
MYOZ2 PGAM2 PLN PTTG1 SH3BGR SLC25A4 SMPX TNNC1 TNNI1 TNNI3 TNNT2 TPM1 YBX1

Markers, PMID 31835037 (38):
- DES (desmin)
- PLN (phospholamban)
- EMC10 (ER membrane protein complex subunit 10)
- RRAD (RRAD, Ras related glycolysis inhibitor and calcium channel regulator)
- TCAP (titin-cap)
- MYL9 (myosin light chain 9)
- TECRL (trans-2,3-enoyl-CoA reductase like)
- MYL7 (myosin light chain 7)
- CSRP3 (cysteine and glycine rich protein 3)
- TPM1 (tropomyosin 1)
- FBXO32 (F-box protein 32)
- TRDN (triadin)
- PGAM2 (phosphoglycerate mutase 2)
- MYH6 (myosin heavy chain 6)
- NR2F1 (nuclear receptor subfamily 2 group F member 1)
- NEBL (nebulette)
- ATP2A2 (ATPase sarcoplasmic/endoplasmic reticulum Ca2+ transporting 2)
- CRYAB (crystallin alpha B)
- PAM (peptidylglycine alpha-amidating monooxygenase)
- PPP1R1A (protein phosphatase 1 regulatory inhibitor subunit 1A)
- TNNI1 (troponin I1, slow skeletal type)
- MYL4 (myosin light chain 4)
- RYR1 (ryanodine receptor 1)
- CTD-2545M3.8
- MYBPC3 (myosin binding protein C3)
- FITM1 (fat storage inducing transmembrane protein 1)
- SMPX (small muscle protein X-linked)
- COL2A1 (collagen type II alpha 1 chain)
- SLC8A1 (solute carrier family 8 member A1)
- SH3BGR (SH3 domain binding glutamate rich protein)
- PRKAG2 (protein kinase AMP-activated non-catalytic subunit gamma 2)
- NPPA (natriuretic peptide A)
- LDB3 (LIM domain binding 3)
- ACTC1 (actin alpha cardiac muscle 1)
- MB (myoglobin)
- TTN (titin)
- TNNT2 (troponin T2, cardiac type)
- TNNC1 (troponin C1, slow skeletal and cardiac type)

Markers, PMID 32403949 (5):
CALD1, MYL7, NPPA, PAM, PRKAG2

Markers, PMID 32227090 (2):
MYH7, TTN

Markers, PMID 32810435 (1):
TNNI3
